Compound: ML-298
Species: Homo sapiens
Database: Probes & Drugs

Targets (4):
- CYP2D6 (cytochrome P450 family 2 subfamily D member 6 (gene/pseudogene)): biochemical pActivity 5.1
- CYP3A4 (cytochrome P450 family 3 subfamily A member 4): biochemical pActivity 4.75
- PLD1 (phospholipase D1): biochemical pActivity 4.7
- PLD2 (phospholipase D2): biochemical pActivity 6.45; cellular pActivity 6.45
